Organism: Homo sapiens
Source: RegNetwork

Targets (12):
- MYC (MYC proto-oncogene, bHLH transcription factor)
- CSNK2A1 (casein kinase 2 alpha 1)
- WT1 (WT1 transcription factor)
- ID2 (inhibitor of DNA binding 2)
- AR (androgen receptor)
- BRCA1 (BRCA1 DNA repair associated)
- ID3 (inhibitor of DNA binding 3)
- ICAM1 (intercellular adhesion molecule 1)
- TP53BP1 (tumor protein p53 binding protein 1)
- ID1 (inhibitor of DNA binding 1)
- TP53 (tumor protein p53)
- TPR (translocated promoter region, nuclear basket protein)

Regulator: IFI16 (interferon gamma inducible protein 16)
